Disease: congenital disorder of glycosylation type IIy
Species: Mus musculus
Database: Alliance of Genome Resources disease annotations
Description: A congenital disorder of glycosylation type II that is characterized by poor overall growth and global developmental delay with impaired intellectual development and that has material basis in compound heterozygous mutations in the GET4 gene on chromosome 7p22.
Identifier: DOID:0051052
Synonyms: CDG2Y; CDG IIy; CDGIIY
Parent terms: is a congenital disorder of glycosylation type II; is a autosomal recessive disease
Evidence codes: IEA electronic annotation

Associated genes (1):
- Get4 (golgi to ER traffic protein 4): implicated via orthology, IEA based on GET4 (Hsa)
